Organism: Homo sapiens
Source: miEAA, NPInter mature

microRNAs (10):
hsa-miR-940 hsa-miR-18b-5p hsa-miR-1207-3p hsa-miR-1827 hsa-miR-18a-3p hsa-miR-1203 hsa-miR-505-3p hsa-miR-339-5p hsa-miR-493-5p hsa-miR-4735-5p

microRNA set: MAP1S
